Organism: Macaca mulatta
Source: Gene Ontology annotations
Aspect: biological process
Evidence codes: IBA biological aspect of ancestor; IEA electronic annotation

Genes annotated directly (2):
- CSRP3 (cysteine and glycine rich protein 3): involved in, IBA
- CSRP2 (cysteine and glycine rich protein 2): involved in, IBA

Genes annotated directly: involved in, IEA (4):
BMP4, BMP2, SRPK3, POGLUT1

Further genes annotated to more specific terms (131):
SHH, SGCD, MYF5, TTN, MYOZ1, ANKRD1, MYOD1, GATA6, MYOG, TBX3, ACTN2, KLHL40, PDGFRA, RYR1, PPP3CB, TGFBR1, HEY2, ACTA1, IRX3, NEBL, NKX2-6, ASB2, MYH11, STRA6, TNNC1,
DIPK2A, MEGF10, CNTNAP1, KDM6B, SMO, CHRNA1, TBX18, KLHL41, ZFPM2, NPR2, LMOD3, MYH14, SEMA3C, DSG2, LEMD2, NKX2-5, FHOD3, RBPJ, ALPK2, SMAD7, MED1, MYOZ3, FOXH1, CHRND, RTL1,
ZFPM1, NOG, GREM1, PGM5, MYF6, PDGFRB, MSC, RBP4, GATA5, DSP, DMD, FNDC1, MYLK2, MYH6, CFLAR, TFAP2B, MYL11, VPS54, SIX1, POPDC1, DLL4, BMPR1A, FOXL2, CXADR, NPHS1,
TBX5, NRG1, ACVR1, PKD2, BMP10, MYL7, MESP1, ZNF592, TGFB2, COL6A1, TGFB1, PLEC, HAND1, CCNT2, EDNRA, OSR1, LOC695267, ACTN1, DLL1, PRICKLE1, ZIC3, SGCG, LRP2, VRK3, SHOX2,
MYLK, POU4F1, EFEMP2, WNT3A, BMP7, TNNT2, MYL3, MYBPC3, PAX7, NOTCH1, PTCH1, MYORG, SGCZ, S1PR1, SIX4, SIK1, PROX1, TCF21, MAML1, FOXP2, MYOCD, PKP2, MSTN, LRRC10, MYL2,
NRAP, MYOZ2, TBX20, ISL1, ASNSD1, ENG

GO term: muscle tissue development
The progression of muscle tissue over time, from its initial formation to its mature state. Muscle tissue is a contractile tissue made up of actin and myosin fibers.
Identifier: GO:0060537
Parent terms: is a tissue development; is a animal gross anatomical part developmental process
Child terms with annotated genes: striated muscle tissue development (124); smooth muscle tissue development (14)
